Organism: Macaca mulatta
Source: Gene Ontology annotations
Aspect: biological process
Evidence codes: IEA electronic annotation

Genes annotated directly (2):
- DCHS1 (dachsous cadherin-related 1): involved in, IEA
- TCAP (titin-cap): involved in, IEA

Further genes annotated to more specific terms (252):
A0A1D5QGH4, A0A5F8A465, ACTA2, ACTB, ACTC1, ACTG1, ACTG2, ACVR1, ACVRL1, ADAM17, ADAMTS5, AHDC1, AIRE, ANKRD1, APLNR, ARHGAP12, ARHGAP24, ARHGAP35, ARTN, ASB2, BCL10, BCL2, BMP10, BMP2, BMP4,
BMP7, BMPR1A, BRSK1, BTBD7, CAMSAP3, CARMIL2, CCDC39, CD44, CDC42, COL4A1, COL5A1, CRB2, CSMD1, CTNNB1, CTSH, CTSZ, DAG1, DDR1, DEAF1, DLL1, DLL4, DLX3, DNAAF1, DNAAF19, DSC1,
DSP, DVL1, DVL2, EDNRA, EFEMP2, ENG, EOMES, EPHA2, F7HJH1, FGF1, FGF10, FGF2, FLNA, FLRT3, FOLR1, FOXC1, FOXD1, FOXF1, FOXH1, FOXN1, FUZ, GATA3, GATA4, GATA5, GDF2,
GREB1, GREB1L, GREM1, GRHL3, HAND1, HBEGF, HES1, HES5, HEY2, HEYL, HMGA2, HOXA11, HS3ST3A1, IFT54, IHH, INTU, IRX1, IRX2, IRX3, ISL1, ITGA2, ITGA3, ITGA5, ITGA8, ITGB1,
ITGB3, ITGB4, KDF1, KDM2B, KDM6B, KDR, KIF26B, KLHL3, KRT10, KRT12, KRT13, KRT16, KRT19, KRT20, KRT23, KRT24, KRT25, KRT26, KRT27, KRT28, KRT32, KRT33A, KRT35, KRT36, KRT37,
KRT39, KRT40, KRT71, KRT9, LGR4, LHX1, LIN7C, LOC114673061, LOC705939, LOC706063, LOC706173, LOC706390, LOC717517, LRG1, LRP2, MED1, MEGF8, MESP1, MESP2, MET, MKS1, MMP12, MSGN1, MSN, MTHFD1,
MTHFD1L, MTSS1, MYBPC3, MYH6, MYL2, MYL3, MYLK, MYLK2, MYO9A, NHERF1, NKD1, NKX2-1, NKX2-5, NKX3-1, NOG, NOTCH1, NOTCH2, NPHP3, NRARP, NRG1, NRP2, OPHN1, OSR1, PAFAH1B1, PAK1,
PALS1, PAX2, PAX8, PDCD10, PDPN, PERP, PHACTR4, PKD1, PKD2, PKP2, PLET1, PLXNB2, POU4F1, PRICKLE1, PROX1, PTCH1, RALA, RBPJ, RHBDF2, RHOA, RHOC, RIPK4, RYR2, S1PR1, SALL1,
SEMA3E, SEMA4C, SFRP2, SH3BP1, SHOX2, SIX1, SIX2, SIX3, SLIT2, SMAD2, SMAD7, SMO, SNAI1, SOX10, SOX11, SOX17, SOX8, SOX9, SYNE4, TAF10, TBX18, TBX19, TBX2, TBX20, TBX3,
TBXT, TGFB1, TGFB2, TGFBR1, TGFBR2, TIE1, TIMELESS, TNC, TNNC1, TNNT2, TRAF6, TTN, VANGL2, VASP, VCL, VEGFA, WDR1, WNK4, WNT10A, WNT11, WNT7A, WT1, YAP1, ZDHHC7, ZFPM1,
ZFPM2, ZIC3

GO term: tissue morphogenesis
The process in which the anatomical structures of a tissue are generated and organized.
Identifier: GO:0048729
Parent terms: is a anatomical structure morphogenesis; part of tissue development
Child terms with annotated genes: morphogenesis of an epithelium (191); optic vesicle morphogenesis (1); ectodermal digestive tract development (1); mesoderm morphogenesis (23); muscle tissue morphogenesis (40); Peyer's patch morphogenesis (1); ganglion morphogenesis (1); renal capsule morphogenesis (1); mesenchyme morphogenesis (29); fibrous ring of heart morphogenesis (1)
